# protein localization to cell junction (GO:1902414)

Organism: Danio rerio
Source: FishEnrichr library GO Biological Process GeneRIF Predicted zscore
Set type: genes predicted for the term from their co-expression with genes already linked to it

Genes (92):
ackr3b, adgra2, akt2, amotl2a, boc, cav1, cdh2, cdon, col12a1a, col18a1a, col1a1b, col2a1b, col4a5, col4a6, crabp2a, crb1, creb3l2, csnk1da, cyp26b1, dusp6, elovl4b, epas1b, epha4a, ephb4a, ephb4b,
fabp7a, fbn3, fgfr2, frem1b, frem3, fzd2, gas6, gatd3l, gli2b, hey1, hmcn2, hs3st3l, hspg2, inhbb, inppl1a, itga8, jam3b, kdr, kdrl, kitlga, klf6a, lamb1a, macf1a, mdka, meis1b,
mmp14b, mmp15b, myh10, myo18aa, myo1b, myo1cb, ndrg1b, net1, notch1b, notch3, opn1lw1, pard6gb, pde6c, plod1a, prdm5, prnpa, quob, rab11a, rbp3, rho, rock2a, rpl5a, s1pr1, sdc2, six3b,
slc1a2b, slc6a9, sox5, sox9a, sparc, sptan1, stra6, tbx2b, tfap2a, tgfb3, tie1, vclb, vgll4b, vsx2, wls, yap1, zeb1b
